Organism: Homo sapiens
Source: Enrichr library Rummagene kinases
Set type: gene sets mined from supplementary tables of open-access papers
Resource: https://rummagene.com/

Genes (29):
ADAM15, CKS1B, CLK2, DCST1, DCST2, DPM3, EFNA1, EFNA3, EFNA4, ENTREP3, FDPS, FLAD1, GBA1, HCN3, KRTCAP2, LENEP, MTX1, MUC1, PBXIP1, PKLR, PMVK, PYGO2, RUSC1, SCAMP3, SHC1,
SLC50A1, THBS3, TRIM46, ZBTB7B

Set: PMC5189935-pmed.1002201.s013.xlsx-HR HER2- Amplification-1Q22 ERBB2
Study: PMC5189935
